Gene list: Congenital muscular dystrophy with intellectual disability ORPHA:370968
Species: Homo sapiens
Database: Enrichr library Orphanet Augmented 2021
Set type: genes associated with a disease
Resource: http://www.orphadata.org/

Genes (105):
- WIZ (WIZ zinc finger)
- ZDHHC8 (zDHHC palmitoyltransferase 8)
- ACAP3 (ArfGAP with coiled-coil, ankyrin repeat and PH domains 3)
- DVL1 (dishevelled segment polarity protein 1)
- RAB11FIP3 (RAB11 family interacting protein 3)
- NCLN (nicalin)
- TMEM184B (transmembrane protein 184B)
- UBA1 (ubiquitin like modifier activating enzyme 1)
- POLR3H (RNA polymerase III subunit H)
- MATCAP1 (microtubule associated tyrosine carboxypeptidase 1)
- SCAMP4 (secretory carrier membrane protein 4)
- BRF1 (BRF1 general transcription factor IIIB subunit)
- PRRC2B (proline rich coiled-coil 2B)
- SMG5 (SMG5 nonsense mediated mRNA decay factor)
- PPP2R1A (protein phosphatase 2 scaffold subunit Aalpha)
- TSC2 (TSC complex subunit 2)
- SBF1 (SET binding factor 1)
- RNF215 (ring finger protein 215)
- GMPPB (GDP-mannose pyrophosphorylase B)
- INTS11 (integrator complex subunit 11)
- TAOK2 (TAO kinase 2)
- SNAPC4 (small nuclear RNA activating complex polypeptide 4)
- FKRP (fukutin related protein)
- POMGNT1 (protein O-linked mannose N-acetylglucosaminyltransferase 1 (beta 1,2-))
- SMPD4 (sphingomyelin phosphodiesterase 4)
- LRRC41 (leucine rich repeat containing 41)
- SPRN (shadow of prion protein)
- POMT1 (protein O-mannosyltransferase 1)
- RHBDD3 (rhomboid domain containing 3)
- MAST2 (microtubule associated serine/threonine kinase 2)
- VARS2 (valyl-tRNA synthetase 2, mitochondrial)
- STK25 (serine/threonine kinase 25)
- RANGAP1 (Ran GTPase activating protein 1)
- INPP5E (inositol polyphosphate-5-phosphatase E)
- KLHL25 (kelch like family member 25)
- LSS (lanosterol synthase)
- LRRC14 (leucine rich repeat containing 14)
- SGSM2 (small G protein signaling modulator 2)
- PLXNA3 (plexin A3)
- CSNK1E (casein kinase 1 epsilon)
- USP22 (ubiquitin specific peptidase 22)
- GTF3C1 (general transcription factor IIIC subunit 1)
- WFS1 (wolframin ER transmembrane glycoprotein)
- GATD1 (glutamine amidotransferase class 1 domain containing 1)
- MEGF8 (multiple EGF like domains 8)
- IPO13 (importin 13)
- THOP1 (thimet oligopeptidase 1)
- NEURL4 (neuralized E3 ubiquitin protein ligase 4)
- MAN1B1 (mannosidase alpha class 1B member 1)
- DMPK (DM1 protein kinase)
- AGRN (agrin)
- FZR1 (fizzy and cell division cycle 20 related 1)
- ADAMTS13 (ADAM metallopeptidase with thrombospondin type 1 motif 13)
- ZNF512B (zinc finger protein 512B)
- LONP1 (lon peptidase 1, mitochondrial)
- SLC39A13 (solute carrier family 39 member 13)
- LARGE1 (LARGE xylosyl- and glucuronyltransferase 1)
- GPSM1 (G protein signaling modulator 1)
- DPH1 (diphthamide biosynthesis 1)
- HGS (hepatocyte growth factor-regulated tyrosine kinase substrate)
- PPP1R16A (protein phosphatase 1 regulatory subunit 16A)
- HACL2 (2-hydroxyacyl-CoA lyase 2)
- PPP1R37 (protein phosphatase 1 regulatory subunit 37)
- PTDSS2 (phosphatidylserine synthase 2)
- DMWD (DM1 locus, WD repeat containing)
- PTOV1 (PTOV1 extended AT-hook containing adaptor protein)
- NLGN2 (neuroligin 2)
- RABL6 (RAB, member RAS oncogene family like 6)
- ANKRD52 (ankyrin repeat domain 52)
- SCRIB (scribble planar cell polarity protein)
- AP2A2 (adaptor related protein complex 2 subunit alpha 2)
- KLC2 (kinesin light chain 2)
- ARVCF (ARVCF delta catenin family member)
- PACS2 (phosphofurin acidic cluster sorting protein 2)
- PIGQ (phosphatidylinositol glycan anchor biosynthesis class Q)
- INTS1 (integrator complex subunit 1)
- SNRNP70 (small nuclear ribonucleoprotein U1 subunit 70)
- CUL7 (cullin 7)
- LZTR1 (leucine zipper like post translational regulator 1)
- PKD1 (polycystin 1, transient receptor potential channel interacting)
- ABL1 (ABL proto-oncogene 1, non-receptor tyrosine kinase)
- TNPO2 (transportin 2)
- MAMDC4 (MAM domain containing 4)
- FBXO10 (F-box protein 10)
- LLGL1 (LLGL scribble cell polarity complex component 1)
- DHX30 (DExH-box helicase 30)
- SPPL2B (signal peptide peptidase like 2B)
- PLXNA1 (plexin A1)
- NAT14 (N-acetyltransferase 14 (putative))
- ABCB8 (ATP binding cassette subfamily B member 8)
- GPC1 (glypican 1)
- ANKS3 (ankyrin repeat and sterile alpha motif domain containing 3)
- MUM1
- ZC3H7B (zinc finger CCCH-type containing 7B)
- FAAP100 (FA core complex associated protein 100)
- MBD3 (methyl-CpG binding domain protein 3)
- WDR6 (WD repeat domain 6)
- POFUT2 (protein O-fucosyltransferase 2)
- MAPK8IP1 (mitogen-activated protein kinase 8 interacting protein 1)
- ARFGAP1 (ARF GTPase activating protein 1)
- POMT2 (protein O-mannosyltransferase 2)
- TMEM201 (transmembrane protein 201)
- FAM234A (family with sequence similarity 234 member A)
- AP3D1 (adaptor related protein complex 3 subunit delta 1)
- ZNF579 (zinc finger protein 579)
